terminal bulb relaxation variant
Caenorhabditis elegans, WormBase phenotype annotations

Variations in the rhythmic relaxations of the posterior pharynx (terminal bulb). In C. elegans the relaxation of the terminal bulb returns the grinder to its relaxed forward position.

Identifier: WBPhenotype:0000336
Parent terms: is a pharyngeal relaxation defective
Child terms with annotated genes: grinder relaxation variant (2)

Genes whose perturbation gives this phenotype (3):
- eat-13: (allele) WB:WBVar00000025
- egl-19 (Voltage-dependent L-type calcium channel subunit alpha): (allele) WBPaper00001709; (allele) WB:WBVar00090446
- phm-2 (Pharyngeal muscle protein 2): (allele) WB:WBVar00000028

Further genes annotated to more specific terms (2):
eat-14, gpb-2
